Organism: Mus musculus
Source: Gene Ontology annotations
Aspect: biological process
Evidence codes: IMP mutant phenotype

Genes annotated directly (1):
- Slamf8 (SLAM family member 8): acts upstream of or within, IMP PMID:25799045

Further genes annotated to more specific terms (4):
- C5ar2 (complement component 5a receptor 2)
- Dpp4 (dipeptidylpeptidase 4)
- Slit2 (slit guidance ligand 2)
- Tnfaip6 (tumor necrosis factor alpha induced protein 6)

GO term: negative regulation of neutrophil migration
Any process that stops, prevents or reduces the frequency, rate or extent of neutrophil migration.
Identifier: GO:1902623
Synonyms: down regulation of neutrophil migration; down-regulation of neutrophil migration; downregulation of neutrophil migration
Parent terms: is a negative regulation of leukocyte migration; is a regulation of neutrophil migration
Regulates: negatively regulates neutrophil migration
Child terms with annotated genes: negative regulation of neutrophil chemotaxis (4)
